# axonemal dynein complex

Organism: Homo sapiens
Source: Harmonizome dataset GO Cellular Component Annotations
Set type: cellular component
Association: gene-cellular component associations from curated gene annotations
Measurement: association by literature curation

A dynein complex found in eukaryotic cilia and flagella; the motor domain heads interact with adjacent microtubules to generate a sliding force which is converted to a bending motion. May contain two or three dynein heavy chains as well as several light chains. (Gene Ontology, GO_0005858)

Genes (11):
- DNAH1 (dynein axonemal heavy chain 1)
- DNAH2 (dynein axonemal heavy chain 2)
- DNAH3 (dynein axonemal heavy chain 3)
- DNAH5 (dynein axonemal heavy chain 5)
- DNAH6 (dynein axonemal heavy chain 6)
- DNAH7 (dynein axonemal heavy chain 7)
- DNAH8 (dynein axonemal heavy chain 8)
- DNAI2 (dynein axonemal intermediate chain 2)
- DNALI1 (dynein axonemal light intermediate chain 1)
- DYNC2LI1 (dynein cytoplasmic 2 light intermediate chain 1)
- ODAD1 (outer dynein arm docking complex subunit 1)

Link: http://amigo.geneontology.org/amigo/term/GO:0005858
